MP_INCREASED_THERMAL_NOCICEPTIVE_THRESHOLD
Mus musculus, MSigDB 2026.2.Mm, Mammalian Phenotype Ontology

a greater than average point at which thermal pain sensation is first detectable

Exact source: MP:0001973

Members (111):
- Grik5 (glutamate receptor, ionotropic, kainate 5 (gamma 2))
- Il10 (interleukin 10)
- Ighmbp2 (immunoglobulin mu DNA binding protein 2)
- Clcn6 (chloride channel, voltage-sensitive 6)
- Echs1 (enoyl Coenzyme A hydratase, short chain, 1, mitochondrial)
- Ctsc (cathepsin C)
- Ntsr2 (neurotensin receptor 2)
- Hdc (histidine decarboxylase)
- Trpv4 (transient receptor potential cation channel, subfamily V, member 4)
- Tmprss9 (transmembrane protease, serine 9)
- Kmt5b (lysine methyltransferase 5B)
- Trpa1 (transient receptor potential cation channel, subfamily A, member 1)
- Ptprz1 (protein tyrosine phosphatase receptor type Z, polypeptide 1)
- Npepps (aminopeptidase puromycin sensitive)
- Vwa1 (von Willebrand factor A domain containing 1)
- Cnr1 (cannabinoid receptor 1)
- Chd7 (chromodomain helicase DNA binding protein 7)
- Mcph1 (microcephaly, primary autosomal recessive 1)
- Rab18 (RAB18, member RAS oncogene family)
- Rars1 (arginyl-tRNA synthetase 1)
- Whrn (whirlin)
- Sod1 (superoxide dismutase 1, soluble)
- Lgals1 (lectin, galactose binding, soluble 1)
- Tlr4 (toll-like receptor 4)
- Elp1 (elongator complex protein 1)
- Prokr1 (prokineticin receptor 1)
- Capn7 (calpain 7)
- Prkar1b (protein kinase, cAMP dependent regulatory, type I beta)
- Slc45a4 (solute carrier family 45, member 4)
- Hoxd1 (homeobox D1)
- Cdk5r1 (cyclin dependent kinase 5, regulatory subunit 1)
- Nfkb1 (nuclear factor of kappa light polypeptide gene enhancer in B cells 1, p105)
- Hmgn3 (high mobility group nucleosomal binding domain 3)
- Trpv3 (transient receptor potential cation channel, subfamily V, member 3)
- Gt(ROSA)26Sor (gene trap ROSA 26, Philippe Soriano)
- Pcsk2 (proprotein convertase subtilisin/kexin type 2)
- Rnf170 (ring finger protein 170)
- Git2 (GIT ArfGAP 2)
- Rac3 (Rac family small GTPase 3)
- Zfp106 (zinc finger protein 106)
- Timm8a1 (translocase of inner mitochondrial membrane 8A1)
- Uchl1 (ubiquitin carboxy-terminal hydrolase L1)
- 9430015G10Rik (RIKEN cDNA 9430015G10 gene)
- Mecp2 (methyl CpG binding protein 2)
- Fmr1 (fragile X messenger ribonucleoprotein 1)
- Mrgprd (MAS-related GPR, member D)
- Kcna6 (potassium voltage-gated channel, shaker-related, subfamily, member 6)
- Trpm3 (transient receptor potential cation channel, subfamily M, member 3)
- Lpar5 (lysophosphatidic acid receptor 5)
- Hivep2 (human immunodeficiency virus type I enhancer binding protein 2)
- Slc33a1 (solute carrier family 33 (acetyl-CoA transporter), member 1)
- Cacna1b (calcium channel, voltage-dependent, N type, alpha 1B subunit)
- Dhtkd1 (dehydrogenase E1 and transketolase domain containing 1)
- Ngf (nerve growth factor)
- P2rx6 (purinergic receptor P2X, ligand-gated ion channel, 6)
- Rapgefl1 (Rap guanine nucleotide exchange factor (GEF)-like 1)
- Bambi (BMP and activin membrane-bound inhibitor)
- Ptgs2 (prostaglandin-endoperoxide synthase 2)
- Trpc6 (transient receptor potential cation channel, subfamily C, member 6)
- Scn9a (sodium channel, voltage-gated, type IX, alpha)
- Cdca8 (cell division cycle associated 8)
- Drgx (dorsal root ganglia homeobox)
- Ireb2 (iron responsive element binding protein 2)
- Gpr3 (G-protein coupled receptor 3)
- Abcc4 (ATP-binding cassette, sub-family C member 4)
- Galr2 (galanin receptor 2)
- Nf2 (neurofibromin 2)
- Trpv1 (transient receptor potential cation channel, subfamily V, member 1)
- Lxn (latexin)
- Hdac4 (histone deacetylase 4)
- Ucp2 (uncoupling protein 2 (mitochondrial, proton carrier))
- Retreg1 (reticulophagy regulator 1)
- Marveld1 (MARVEL (membrane-associating) domain containing 1)
- Faah (fatty acid amide hydrolase)
- Gpr82 (G protein-coupled receptor 82)
- P2rx3 (purinergic receptor P2X, ligand-gated ion channel, 3)
- Gria3 (glutamate receptor, ionotropic, AMPA3 (alpha 3))
- Htr1f (5-hydroxytryptamine (serotonin) receptor 1F)
- Kcnip3 (Kv channel interacting protein 3, calsenilin)
- Ppm1f (protein phosphatase 1F (PP2C domain containing))
- Slc12a5 (solute carrier family 12, member 5)
- Atpsckmt (ATP synthase C subunit lysine N-methyltransferase)
- Smc6 (structural maintenance of chromosomes 6)
- Adora2a (adenosine A2a receptor)
- Arid1b (AT-rich interaction domain 1B)
- Frzb (frizzled-related protein)
- Ndn (necdin, MAGE family member)
- Cacna2d3 (calcium channel, voltage-dependent, alpha2/delta subunit 3)
- Hpcal4 (hippocalcin-like 4)
- Oprm1 (opioid receptor, mu 1)
- Grm5 (glutamate receptor, metabotropic 5)
- Pirt (phosphoinositide-interacting regulator of transient receptor potential channels)
- Ptgs1 (prostaglandin-endoperoxide synthase 1)
- Lep (leptin)
- Prlhr (prolactin releasing hormone receptor)
- Atp1a3 (ATPase, Na+/K+ transporting, alpha 3 polypeptide)
- Nmur2 (neuromedin U receptor 2)
- Htr7 (5-hydroxytryptamine (serotonin) receptor 7)
- Slc6a2 (solute carrier family 6 (neurotransmitter transporter, noradrenalin), member 2)
- Trpm8 (transient receptor potential cation channel, subfamily M, member 8)
- Nav2 (neuron navigator 2)
- Ntrk1 (neurotrophic tyrosine kinase, receptor, type 1)
- Tafa1 (TAFA chemokine like family member 1)
- Hoxb8 (homeobox B8)
- Tecpr2 (tectonin beta-propeller repeat containing 2)
- Gria4 (glutamate receptor, ionotropic, AMPA4 (alpha 4))
- Grk5 (G protein-coupled receptor kinase 5)
- Gbx1 (gastrulation brain homeobox 1)
- Mgll (monoglyceride lipase)
- Tpp1 (tripeptidyl peptidase I)
- Fxr2 (FMR1 autosomal homolog 2)
